Organism: Mus musculus
Source: MSigDB 2026.2.Mm, WikiPathways

Members (52):
- Bambi (BMP and activin membrane-bound inhibitor)
- Bmp4 (bone morphogenetic protein 4)
- Crebbp (CREB binding protein)
- Ctnnb1 (catenin beta 1)
- Egf (epidermal growth factor)
- Eng (endoglin)
- Ep300 (E1A binding protein p300)
- Fkbp1a (FK506 binding protein 1a)
- Fos (Fos proto-oncogene, AP-1 transcription factor subunit)
- Foxh1 (forkhead box H1)
- Fst (follistatin)
- Hras (Hras proto-oncogene, GTPase)
- Ifng (interferon gamma)
- Inhba (inhibin beta-A)
- Itgb6 (integrin beta 6)
- Jak1 (Janus kinase 1)
- Jun (Jun proto-oncogene, AP-1 transcription factor subunit)
- Lef1 (lymphoid enhancer binding factor 1)
- Lif (leukemia inhibitory factor)
- Ltbp1 (latent transforming growth factor beta binding protein 1)
- Mapk3 (mitogen-activated protein kinase 3)
- Mapk9 (mitogen-activated protein kinase 9)
- Nfkb1 (nuclear factor of kappa light polypeptide gene enhancer in B cells 1, p105)
- Nog (noggin)
- Runx2 (runt related transcription factor 2)
- Runx3 (runt related transcription factor 3)
- Serpine1 (serine (or cysteine) peptidase inhibitor, clade E, member 1)
- Ski (ski proto-oncogene)
- Skil (SKI-like proto-oncogene)
- Smad1 (SMAD family member 1)
- Smad2 (SMAD family member 2)
- Smad3 (SMAD family member 3)
- Smad4 (SMAD family member 4)
- Smad5 (SMAD family member 5)
- Smad6 (SMAD family member 6)
- Smad7 (SMAD family member 7)
- Smad9 (SMAD family member 9)
- Spp1 (secreted phosphoprotein 1)
- Stat1 (signal transducer and activator of transcription 1)
- Stat3 (signal transducer and activator of transcription 3)
- Tfe3 (transcription factor E3)
- Tgfb1 (transforming growth factor, beta 1)
- Tgfbr1 (transforming growth factor, beta receptor I)
- Tgfbr2 (transforming growth factor, beta receptor II)
- Tgfbr3 (transforming growth factor, beta receptor III)
- Tgif1 (TGFB-induced factor homeobox 1)
- Thbs1 (thrombospondin 1)
- Tnf (tumor necrosis factor)
- Wnt1 (WNT family member 1)
- Zeb2 (zinc finger E-box binding homeobox 2)
- Zfp423 (zinc finger protein 423)
- Zfyve9 (zinc finger, FYVE domain containing 9)

Gene set: WP_TGF_BETA_SIGNALING_PATHWAY
TGF beta signaling pathway
Exact source: WP113
